# respiratory burst

Organism: Arabidopsis thaliana
Source: Gene Ontology annotations
Aspect: biological process
Evidence codes: IDA direct assay

A phase of elevated metabolic activity, during which oxygen consumption increases; this leads to the production, by an NADH dependent system, of hydrogen peroxide (H2O2), superoxide anions and hydroxyl radicals.

Genes annotated directly (1):
- AT5G64120 (Peroxidase superfamily protein): acts upstream of or within, IDA PMID:16551688

Further genes annotated to more specific terms (5):
PUB24, PBS2, RBOH F, PUB22, PUB23

Identifier: GO:0045730
Synonyms: metabolic burst; oxidative burst
Parent terms: is a metabolic process
Child terms with annotated genes: respiratory burst involved in defense response (5)
